Cancer stem cell, Head and neck, Head And Neck Squamous Cell Carcinoma
Homo sapiens, CellMarker 2.0

Papers: Head and neck squamous cell carcinoma. Nature reviews. Disease primers 2020 (PMID 33243986)
Tissue: Head and neck
Condition: Head And Neck Squamous Cell Carcinoma

Marker genes (2):
- ALDN1: review (PMID 33243986)
- CD44 (CD44 molecule (IN blood group)): review (PMID 33243986)
